positive regulation of unsaturated fatty acid biosynthetic process
Canis lupus familiaris, Gene Ontology annotations

Any process that activates or increases the frequency, rate or extent of unsaturated fatty acid biosynthetic process.

Identifier: GO:2001280
Synonyms: positive regulation of unsaturated fatty acid anabolism; positive regulation of unsaturated fatty acid biosynthesis; positive regulation of unsaturated fatty acid formation; positive regulation of unsaturated fatty acid synthesis
Parent terms: is a positive regulation of fatty acid biosynthetic process; is a regulation of unsaturated fatty acid biosynthetic process
Regulates: positively regulates unsaturated fatty acid biosynthetic process
Child terms with annotated genes: positive regulation of prostaglandin biosynthetic process (3)
Aspect: biological process
Evidence codes: IEA electronic annotation

Genes annotated directly (2):
- ABCD1 (ATP binding cassette subfamily D member 1): involved in, IEA
- ABCD2 (ATP binding cassette subfamily D member 2): involved in, IEA

Further genes annotated to more specific terms (3):
IL1B, PLA2G3, PLAA
